# Brachycephaly

Organism: Homo sapiens
Source: Enrichr library DisGeNET
Set type: genes associated with a disease
Resource: https://www.disgenet.org

Genes (129):
- ACOX1 (acyl-CoA oxidase 1)
- ADAMTS10 (ADAM metallopeptidase with thrombospondin type 1 motif 10)
- ADSL (adenylosuccinate lyase)
- AGA (aspartylglucosaminidase)
- ALDH18A1 (aldehyde dehydrogenase 18 family member A1)
- ALG9 (ALG9 alpha-1,2-mannosyltransferase)
- ALX1 (ALX homeobox 1)
- ALX4 (ALX homeobox 4)
- ATIC (5-aminoimidazole-4-carboxamide ribonucleotide formyltransferase/IMP cyclohydrolase)
- ATP7A (ATPase copper transporting alpha)
- AUTS2 (activator of transcription and developmental regulator AUTS2)
- B3GAT3 (beta-1,3-glucuronyltransferase 3)
- B3GLCT (beta 3-glucosyltransferase)
- BBS9 (Bardet-Biedl syndrome 9)
- BMP2 (bone morphogenetic protein 2)
- BUB1B (BUB1 mitotic checkpoint serine/threonine kinase B)
- CD19 (CD19 molecule)
- CD81 (CD81 molecule)
- CDH11 (cadherin 11)
- CHST14 (carbohydrate sulfotransferase 14)
- CHST3 (carbohydrate sulfotransferase 3)
- COL11A1 (collagen type XI alpha 1 chain)
- CR2 (complement C3d receptor 2)
- CTSK (cathepsin K)
- CYP26B1 (cytochrome P450 family 26 subfamily B member 1)
- DEAF1 (DEAF1 transcription factor)
- DSE (dermatan sulfate epimerase)
- EFNB1 (ephrin B1)
- EHMT1 (euchromatic histone lysine methyltransferase 1)
- ERF (ETS2 repressor factor)
- ESCO2 (establishment of sister chromatid cohesion N-acetyltransferase 2)
- EXT2 (exostosin glycosyltransferase 2)
- EZH2 (enhancer of zeste 2 polycomb repressive complex 2 subunit)
- FBN1 (fibrillin 1)
- FBN2 (fibrillin 2)
- FGFR1 (fibroblast growth factor receptor 1)
- FGFR2 (fibroblast growth factor receptor 2)
- FGFR3 (fibroblast growth factor receptor 3)
- FKBP10 (FKBP prolyl isomerase 10)
- FKTN (fukutin)
- FLII (FLII actin remodeling protein)
- FREM1 (FRAS1 related extracellular matrix 1)
- FUCA1 (alpha-L-fucosidase 1)
- GABRD (gamma-aminobutyric acid type A receptor subunit delta)
- GATA1 (GATA binding protein 1)
- GJA1 (gap junction protein alpha 1)
- GRIA3 (glutamate ionotropic receptor AMPA type subunit 3)
- HCFC1 (host cell factor C1)
- HDAC8 (histone deacetylase 8)
- HSPA9 (heat shock protein family A (Hsp70) member 9)
- ICOS (inducible T cell costimulator)
- IFT122 (intraflagellar transport 122)
- IQSEC2 (IQ motif and Sec7 domain ArfGEF 2)
- IRX5 (iroquois homeobox 5)
- KCNAB2 (potassium voltage-gated channel subfamily A regulatory beta subunit 2)
- KMT2A (lysine methyltransferase 2A)
- LAS1L (LAS1 like ribosome biogenesis factor)
- LIG4 (DNA ligase 4)
- LRP5 (LDL receptor related protein 5)
- MAF (MAF bZIP transcription factor)
- MBD5 (methyl-CpG binding domain protein 5)
- MECP2 (methyl-CpG binding protein 2)
- MED13L (mediator complex subunit 13L)
- MFAP4 (microfibril associated protein 4)
- MGAT2 (alpha-1,6-mannosyl-glycoprotein 2-beta-N-acetylglucosaminyltransferase)
- MMP2 (matrix metallopeptidase 2)
- MS4A1 (membrane spanning 4-domains A1)
- NALCN (sodium leak channel, non-selective)
- NANS (N-acetylneuraminate synthase)
- NBAS (NBAS subunit of NRZ tethering complex)
- NELL1 (neural EGFL like 1)
- NFKB1 (nuclear factor kappa B subunit 1)
- NFKB2 (nuclear factor kappa B subunit 2)
- NIPBL (NIPBL cohesin loading factor)
- OTUD6B (OTU deubiquitinase 6B)
- PCLO (piccolo presynaptic cytomatrix protein)
- PDE4D (phosphodiesterase 4D)
- PHF21A (PHD finger protein 21A)
- PIGL (phosphatidylinositol glycan anchor biosynthesis class L)
- PIGT (phosphatidylinositol glycan anchor biosynthesis class T)
- POGZ (pogo transposable element derived with ZNF domain)
- POR (cytochrome p450 oxidoreductase)
- PQBP1 (polyglutamine binding protein 1)
- PRDM16 (PR/SET domain 16)
- PRKAR1A (protein kinase cAMP-dependent type I regulatory subunit alpha)
- PRKCD (protein kinase C delta)
- PTH1R (parathyroid hormone 1 receptor)
- PTRH2 (peptidyl-tRNA hydrolase 2)
- RAB18 (RAB18, member RAS oncogene family)
- RAB23 (RAB23, member RAS oncogene family)
- RAB3GAP1 (RAB3 GTPase activating protein catalytic subunit 1)
- RAB3GAP2 (RAB3 GTPase activating non-catalytic protein subunit 2)
- RAD21 (RAD21 cohesin complex component)
- RAI1 (retinoic acid induced 1)
- RBM8A (RNA binding motif protein 8A)
- RERE (arginine-glutamic acid dipeptide repeats)
- SETBP1 (SET binding protein 1)
- SETD5 (SET domain containing 5)
- SIM1 (SIM bHLH transcription factor 1)
- SKI (SKI proto-oncogene)
- SLC12A6 (solute carrier family 12 member 6)
- SLC25A24 (solute carrier family 25 member 24)
- SMAD6 (SMAD family member 6)
- SMC1A (structural maintenance of chromosomes 1A)
- SMC3 (structural maintenance of chromosomes 3)
- SRD5A3 (steroid 5 alpha-reductase 3)
- TAPT1 (transmembrane anterior posterior transformation 1)
- TBL1XR1 (TBL1X/Y related 1)
- TCF12 (transcription factor 12)
- TECPR2 (tectonin beta-propeller repeat containing 2)
- TMCO1 (transmembrane and coiled-coil domains 1)
- TNFRSF13B (TNF receptor superfamily member 13B)
- TNFRSF13C (TNF receptor superfamily member 13C)
- TNFSF12 (TNF superfamily member 12)
- TRAPPC9 (trafficking protein particle complex subunit 9)
- TTC8 (tetratricopeptide repeat domain 8)
- TUBB (tubulin beta class I)
- TWIST1 (twist family bHLH transcription factor 1)
- UBE3A (ubiquitin protein ligase E3A)
- UBE3B (ubiquitin protein ligase E3B)
- UNC80 (unc-80 subunit of NALCN channel complex)
- USP9X (ubiquitin specific peptidase 9 X-linked)
- WAC (WW domain containing adaptor with coiled-coil)
- WASHC5 (WASH complex subunit 5)
- WDR35 (WD repeat domain 35)
- XRCC4 (X-ray repair cross complementing 4)
- ZBTB20 (zinc finger and BTB domain containing 20)
- ZIC1 (Zic family zinc finger 1)
- ZSWIM6 (zinc finger SWIM-type containing 6)
